Set: MP_ABNORMAL_WHITE_ADIPOSE_TISSUE_MASS
Species: Mus musculus
Database: MSigDB 2026.2.Mm, Mammalian Phenotype Ontology
Description: aberrant physical bulk or volume of white adipose tissue
Exact source: MP:0014144

Members (18):
Abhd15, Akt2, Apmap, Apol6, Arhgef11, Ark2n, Ces1g, Cidea, G0s2, Gm16364, Lclat1, Lmna, Lpin1, Otud3, Plaat1, Plaat3, Plin1, Pparg
